Organism: Mus musculus
Source: TargetScan Mouse
Method: predicted from conserved seed matches in 3' UTRs; 8mer sites are usually the strongest, then 7mer-m8 and 7mer-A1

Predicted targets whose best site is 3comp (1):
- Arrdc3 (arrestin domain containing 3)

Predicted targets whose best site is 7mer-1a (163):
Actn4 Adgrl1 Aff3 Alkbh5 Ankrd61 Atg7 Bahcc1 Banp Barhl2 Bcl11b Btbd7 Cacna1a Cacna1b Cacna2d2 Cacna2d4 Cacnb1 Calm1 Casz1 Ccdc88a Ccnd1 Cdh12 Cdh2 Cdh8 Cdk13 Cdkl3
Cdv3 Chdh Chic2 Ckap4 Clint1 Cnbp Cnih4 Cntnap5a Col1a1 Col3a1 Comtd1 Cse1l Csmd1 Csmd2 Daam1 Daglb Dcx Dgkh Dmd Dtnbp1 Ebf2 Elavl3 Entrep2 Erbb4 Esrp2
Etv6 Ext1 Fam222b Fat3 Fbxl22 Fhl3 Fndc3b G3bp1 Gins2 Glul Gm9881 Gpr160 Grb14 Grin2b Hdgf Hdgfl3 Hip1r Hs2st1 Hs3st3b1 Igsf3 Jdp2 Jph4 Kcnj3 Kcnk12 Kdm2b
Ksr2 Larp1 Leng1 Lhx5 Lig3 Lrp12 Lrp6 Lrrc4c Malsu1 Maml3 Map3k12 Mbnl1 Mdga2 Msi2 Naa35 Ndufaf7 Nfia Nptx1 Nus1 P4ha2 Pabpc1 Pacsin1 Pan3 Pcbp2 Pdik1l
Phactr1 Phactr4 Phf20 Phf21a Plekho1 Plxna4 Prkce Prpf40a Ptp4a2 Ptpn1 Ptprf Qtman Rbfox1 Rbfox2 Rbm26 Rcor1 Rfxank Rictor Rlig1 Rnf11 Rnf24 Rora Rpgrip1 Scn3a Sem1
Sephs1 Slc25a36 Smarcc1 Socs2 Sox6 Stk40 Syncrip Syt7 Taf5l Tbl1x Tcf20 Timm22 Tmem65 Tnrc6a Tnrc6b Tom1l1 Top1 Tram1 Trmt13 Ttc14 Ube2o Usf2 Usp13 Vil1 Vkorc1l1
Vldlr Ybx1 Ywhag Ywhaq Zfhx3 Zfhx4 Zfp462 Zfp516 Zfp618 Zfp91 Zmat3 Znrf1 Zranb2

Predicted targets whose best site is 7mer-m8 (201):
Tet1, Runx1t1, Mfap3l, Lsm12, Med26, Frmpd4, Slc25a25, Mapre1, Uncx, Dnmt3a, Nrn1, Aopep, Styx, Ccn2, Foxp4, Sox4, Dnaaf2, Mcmdc2, Ankfn1, Piezo2, Lss, Tceanc2, Rab21, Klf7, Epha6,
Cdc42ep3, Etv5, Rab14, Ctnnd1, Homer1, Tmtc4, Hook3, Zfp385a, Nudt13, Efr3a, Ubr1, Xpr1, Slc16a3, Vtcn1, Amd1, Pik3r1, Cimap1c, Acvr1c, Cacna1d, P3h2, Robo1, Hnrnpa1, Rrh, Sp3, Slc7a1,
Itga2, Man1a, Ino80d, Unk, Emc3, Armh4, Bcl7a, Esrrg, Ark2c, Kmt2c, Hnrnpa3, Cmip, Zeb2, Arnt, Adcy5, Map3k13, Nr3c2, Elavl4, Ppp2cb, Ccdc43, Klhl28, D5Ertd579e, Dlk1, Ryr2, Ssh2,
Tmcc1, Pou3f2, Khdrbs1, Cacna2d1, Clock, Insyn2b, Ube2r2, Ugt8a, Amd2, Nlgn3, Xirp2, Brf2, Ugcg, Psmb4, Tgm3, Taf1d, Gm9887, Rpgrip1l, Lypla1, Pin1, Samd11, Gzf1, Cacna1e, Crat, Ptprz1,
Gtf2a1, Sh3kbp1, Ptma, Plekha2, Dcun1d4, Sp8, Ppp2r5c, Cbx7, Cadm1, Trio, Lbr, Prdm11, Atp8b2, Isl1, Cldn22, Fign, Ap3b1, Slbp, Ddx3x, Bcl6, Kctd1, Inip, Adcyap1r1, Cstf2t, Ctbp2,
Gabpb2, Gm9956, Bnc2, Zfp395, Shank1, Kat6b, Matr3, Syt1, Gspt2, Hmbox1, Wdfy3, Tmub2, E130308A19Rik, Trp53inp1, Sbno1, Rsbn1l, Sp4, Zfp703, Ppp1r3b, Zfp281, Tbc1d15, Eno4, Braf, Pcx, Eps8l1,
Gm28635, Xkr4, Nfib, Cul1, Meis1, Tiparp, Phf12, Arsg, Gabbr2, Dennd10, Ep300, Klhl15, Ephb1, Bmpr2, Rragd, Sfmbt1, Efnb2, Kpna6, Dyrk1b, Tra2b, Gpbp1, Spire1, Slmap, Bclaf3, Epha8,
Irf2bpl, Sim2, Emx2, Pcdh7, Pax2, Gprin3, Acp1, Golph3, Tc2n, Akap10, Zfx, Nufip2, Crebzf, Abra, Zbtb34, Uchl5, Eif4a2, Usp15, Srpk2, Dab2ip, Atp5mk, Fubp1, Med12l, Neurl1b, Gdf11,
Jade1

Predicted targets whose best site is 8mer (220):
0610030E20Rik, Actn1, Adam10, Adgrl3, Adgrl4, Agap1, Ago2, Ago3, Ahdc1, Akirin1, Amotl2, Ap3m1, Apc, Aph1a, Arhgef10l, Arid1b, Asb10, Atosa, Atp2b4, Bach2, Bag4, Bend4, Bend7, Bptf, C1galt1,
Cacng2, Camk2d, Camk2n1, Camk4, Camta1, Cbx4, Cbx6, Cdyl2, Celf1, Celf2, Celf4, Chd7, Chmp2b, Cib2, Cntn4, Cntnap5b, Cntnap5c, Cox20, Ctbp1, Ctdspl2, Ddx6, Dlgap2, Dlx2, Dmrta2, Dnajc13,
Dock3, Dusp10, Ebf1, Eif4g3, Ets1, Etv1, Fam135b, Fbxw7, Fhip2a, Fmn1, Fmr1, Fndc5, Foxp2, Fryl, Ftl1-ps2, Galnt1, Galnt12, Gdnf, Glcci1, Gm21092, Gm45753, Gna12, Gnaq, Gpr135, Grm5,
Grm7, Gscdt, Hivep1, Hjurp, Hmgb1, Hmgb2, Hoxc10, Iffo2, Ift20, Ing3, Itga6, Kcnj13, Kdm2a, Kif26a, Klhl32, Lmna, Lpgat1, Lpp, Lrrc40, Map3k7, Marchf5, Mast4, Med25, Mef2a, Mex3a,
Minar1, Mindy2, Mmp19, Muc19, Mypn, Myrip, Myt1l, Naa15, Nagk, Nalf1, Nap1l1, Nbeal1, Ncoa1, Neurod2, Nfic, Ngfr, Nipal1, Nipbl, Npepps, Nr2c2, Nr4a2, Nrxn1, Nrxn2, Odad4, Otud7a,
Otx1, Oxr1, Paip1, Pak6, Pank2, Pax6, Pbx1, Phf7, Pitpnb, Plcxd2, Plekha7, Plekhh2, Pmepa1, Pou3f1, Ppl, Ppp1r12a, Prdm5, Psd3, Ptp4a1, Pura, Rb1, Rbak, Rbfox3, Rbm15b, Rbms1,
Rbms3, Rfx7, Ric1, Rims2, Rims3, Rpl31, Rps6ka5, Rps6kb1, Rsf1, Rufy2, Runx1, Satb1, Sbk1, Scube2, Sec14l1, Sec61a1, Sgms1, Shisa9, Siah1a, Six6, Slc17a2, Slc17a6, Slc39a8, Slc43a1, Snx27,
Sox2, Spen, Spin2c, St6galnac5, Stox2, Sulf2, Sun2, Taok3, Tbc1d30, Tcf4, Tent4b, Tent5a, Tgif2, Thrb, Tial1, Timm17a, Tle4, Tmem126a, Tmem245, Tmsb10b, Tnfsf18, Tnpo1, Tox, Trabd2b, Trip11,
Tshz1, Ttc13, Ttc19, Uba6, Ubn2, Unc13a, Unc5d, Vcp, Vps26a, Xpo7, Yipf6, Ywhab, Zbtb10, Zbtb20, Zbtb7a, Zfp260, Zfp36l1, Zfp608, Zfp704, Zmat2

microRNA family: miR-129-5p
